GO term: transcription elongation factor activity
Species: Nakaseomyces glabratus CBS 138
Database: Gene Ontology annotations
Description: A molecular function that stimulates the elongation properties of the RNA polymerase during the elongation phase of transcription. A subclass of transcription elongation factors enable the transition from transcription initiation to elongation, while another class rescue stalled RNA polymerases.
Identifier: GO:0003711
Parent terms: is a transcription regulator activity
Aspect: molecular function
Evidence codes: IEA electronic annotation

Genes annotated directly (1):
- CAGL0H04697g: enables, IEA
